Organism: Homo sapiens
Source: Harmonizome dataset Pathway Commons Protein-Protein Interactions
Set type: interacting protein
Association: protein-protein associations from low-throughput or high-throughput protein-protein interaction data
Measurement: association by data aggregation

Genes (24):
MME, IGSF8, IGLL1, GALK1, CD81, ITGA6, PTGFRN, CD9, ITGB1, MCAM, ADAM10, SLC3A2, TSPAN14, HLA-DRB1, CD63, UBC, HLA-A, ANXA6, ELAVL1, TFRC, PDIA6, DAAM1, SLC44A1, CD19

Gene list: TSPAN9
tetraspanin 9. The protein encoded by this gene is a member of the transmembrane 4 superfamily, also known as the tetraspanin family. Most of these members are cell-surface proteins that are characterized by the presence of four hydrophobic domains. The proteins mediate signal transduction events that play a role in the regulation of cell development, activation, growth and motility. Alternatively spliced transcripts encoding the same protein have been identified. [provided by RefSeq, Nov 2009] (NCBI Entrez Gene Database, 10867)
Link: http://www.ncbi.nlm.nih.gov/gene/10867
